GO term: phosphatidylethanolamine catabolic process
Species: Macaca mulatta
Database: Gene Ontology annotations
Description: The chemical reactions and pathways resulting in the breakdown of phosphatidylethanolamine, any of a class of glycerophospholipids in which a phosphatidyl group is esterified to the hydroxyl group of ethanolamine.
Identifier: GO:0046338
Synonyms: phosphatidylethanolamine breakdown; phosphatidylethanolamine catabolism; phosphatidylethanolamine degradation
Parent terms: is a phosphatidylethanolamine metabolic process; is a glycerophospholipid catabolic process
Aspect: biological process
Evidence codes: IEA electronic annotation

Genes annotated directly (2):
- PLA2G15 (phospholipase A2 group XV): involved in, IEA
- PNPLA8 (patatin like phospholipase domain containing 8): involved in, IEA
